Organism: Candida dubliniensis CD36
Source: Gene Ontology annotations
Aspect: biological process
Evidence codes: IEA electronic annotation

Genes annotated directly: acts upstream of or within, IEA (4):
SLN1, CHK1, NIK1, PDK2

Further genes annotated to more specific terms (92):
CD36_82230 RIM11 CD36_52940 CMK1 DBF2 SSK2 CD36_05100 CKA1 CD36_05760 KSP1 PAN3 CD36_73780 RAD53 PKH2 KIN3 VPS15 SCH9 SNF1 CD36_22400 PKH3 CD36_18430 BCK1 MKK2 RIM15 GIN4
HST7 CD36_11350 CD36_03260 CEK2 RCK2 CRK1 SHA3 KIN2 CD36_52220 CD36_20920 HOG1 MPS1 TPK2 PTK2 CD36_62350 CD36_27170 KIC1 CAK1 HRK1 CDC28 NPR1 FUN31 PKC1 STE11 ATG1
HSL1 CD36_06280 IPL1 CD36_72030 CD36_05940 CSK1 BUB1 CD36_62380 CD36_23040 CDC15 CD36_80720 CBK1 TPK1 CD36_08050 CD36_21800 PHO85 RIO2 CDC5 CD36_07120 IME2 PRR2 YCK2 PRK1 CD36_31490 DUN1
CD36_04530 GCN2 CKA2 YAK1 AKL1 KNS1 CD36_33350 SWE1 IRE1 PBS2 CD36_44170 CD36_19010 CEK1 SSN3 CD36_85410 MKC1 CLA4

GO term: phosphorylation
The process of introducing a phosphate group into a molecule, usually with the formation of a phosphoric ester, a phosphoric anhydride or a phosphoric amide.
Identifier: GO:0016310
Parent terms: is a phosphate-containing compound metabolic process
Child terms with annotated genes: protein phosphorylation (93)
